Set: 18440302-SuppTable2
Species: Homo sapiens
Database: Harmonizome dataset GeneSigDB Published Gene Signatures
Study: PMID:18440302
Link: http://genesigdb.org/genesigdb/signaturedetail.jsp?signatureId=18440302-SuppTable2
Set type: PubMedID
Association: gene-PubMedID associations by PubMedID of publication reporting gene signature
Measurement: association by data aggregation

Genes (471):
ABCC4, ACOX2, ACSL4, ADAMTS18, ADI1, ADM, AFAP1L2, AFF3, AGO4, AHNAK, AJAP1, AK4, AK4P3, AKNAD1, AKT1S1, ALCAM, ALMS1, ALYREF, AMOTL1, ANGPT2, ANGPTL4, ANKH, ANKRD13C, ANKRD28, ANKRD37,
ANO10, ANP32E, ANPEP, APLP2, ARFGEF3, ARG2, ARHGAP29, ARHGAP45, ARID1B, ARL14, ARL5A, ATF1, ATF2, ATP11C, ATP13A3, ATP1B1, ATP2A2, ATP2B4, AUNIP, B3GNT5, BASP1, BCAR3, BCL10, BCL2A1, BHLHE41,
BICD1, BIRC2, BIRC3, BLZF1, BNIP3, BRWD3, C18orf54, C1GALT1, CACNG8, CAMK2N1, CARD10, CARS2, CCDC68, CCNA1, CD44, CD59, CDC42EP3, CDC73, CDCP1, CDK14, CDKN3, CEBPB, CHML, CHST11, CHST2,
CLDN1, CLIC4, CLPP, CNOT3, COA1, COL27A1, CPM, CPNE2, CRAT, CREB5, CREM, CSGALNACT2, CSPG5, CXCL1, CXCL2, CXCL3, DACT1, DAP3, DDX3X, DDX3Y, DHX40, DHX9, DKK1, DNER, DNMT1,
DOCK5, DUSP1, DUSP5, DUSP6, ECE2, EGLN1, EGR1, EGR3, EIF4E2, EIF5B, ELK3, ELMOD1, ELOVL7, EMC9, EMP1, EMP2, ENC1, EOMES, EPAS1, EPHB2, EPOP, EREG, ERRFI1, ETV4, ETV5,
F2R, F2RL1, FAM135A, FAM162A, FAM216A, FAM241A, FAM3C, FAR1, FGF5, FHL2, FHOD1, FMNL2, FMNL3, FOSL2, FOXD1, FOXF2, FRMD4A, FTSJ1, FXYD5, FZD8, GADD45A, GALNT16, GALNT6, GATA3, GATA6,
GFPT2, GLIPR1, GLO1, GNB1, GNL3L, GOLGA4, GPAT3, GPR180, H2AC19, H2AC25, H2BC10, H2BC21, H2BC6, H2BC7, H2BC8, HAS3, HBEGF, HERPUD2, HIPK1, HIPK3, HIVEP3, HK2, HMGA1, HMGA2, HMGN4,
HMOX1, HNRNPD, HOMER1, HOPX, HOXB9, HPCAL1, HPS3, HRH1, HS3ST3A1, IAH1, IER3, IL10RB, IL6ST, ILF3, IPO11, IQSEC1, IRS1, IRX3, ITPRID2, IVNS1ABP, JUN, KAT2B, KCNG1, KCNG3, KCNJ2,
KCNQ5, KIAA1549L, KIF13B, KIF5C, KLF4, KLF6, KLF7, KLHL2, KPNA4, KRT15, KRT19, LACTB, LAMTOR3, LGALS3, LIF, LMBR1, LOX, LRFN4, LRRC8C, LSM14A, LSM7, LY6K, LYRM7, MAP6D1, MARCHF4,
MARCKSL1, MBP, MED28, METTL16, METTL22, MEX3A, MFSD2A, MICAL2, MIMS1, MIR155, MIR17HG, MIR21, MIR22HG, MLPH, MMP1, MMP2, MOGS, MPRIP, MSRA, MSRB3, MSX1, MTAP, MTFP1, MTHFD2L, MYC,
MYEOV, MYO10, NAMPT, NAMPTP1, NANP, NAV2, NAV3, NCEH1, NDUFA5, NDUFAF4, NEGR1, NEK7, NFRKB, NME7, NOL4L, NR2F2, NSD2, NT5DC2, NT5E, NTSR1, NUDCD1, NUDT15, NUDT16L1, NUP214, NUP58,
OSGIN2, OTUB2, OXR1, PALM2AKAP2, PANK3, PAQR3, PDCD2, PDK1, PDLIM2, PDP1, PGK1, PHC3, PHF1, PHLDA1, PHLDA2, PIAS2, PIGW, PITPNC1, PLAU, PLAUR, PLEK2, PLXNA1, POFUT4, POGLUT2, POLD3,
POLR1A, POLR3E, POM121, PPM1A, PPM1F, PPP1R14B, PRDM1, PRELID1, PRICKLE2, PRKD3, PRMT5, PRPF38B, PRR7, PSD3, PTBP2, PTBP3, PTDSS2, PTGER4, PTHLH, PTP4A1, PTPN21, PTPRF, PTX3, PXK, PXYLP1,
QRSL1, RAB15, RAB23, RAB3B, RAP2B, RB1, RBM15B, RBM24, RBM38, RBPMS2, RC3H2, RDX, RELL1, RGMB, RGS17, RHPN2, RIPK4, RIT1, RND3, RNF128, RNF182, RNPS1, RPL27A, RTF1, RTN1,
RUNX2, RUVBL2, RXYLT1, S100A10, S100A16, S1PR3, SAR1B, SAT1, SATB2, SCAF11, SCAMP1, SEC24A, SEMA3C, SERPINB2, SERPINE2, SFRP1, SFT2D3, SGK1, SH2B3, SHISA5, SHOX2, SLC19A1, SLC20A1, SLC25A37, SLC2A1,
SLC30A7, SLC4A7, SLC9A5, SLIT3, SMAD2, SMAGP, SNAI2, SNRNP27, SNX27, SOCS2, SOCS4, SOCS5, SOWAHC, SOX9, SPAG4, SPATS2L, SPCS2, SPHK1, SPRY1, SPRY2, SPRY4, SRGN, SRPX, SS18, SSH3,
STARD4, STC1, STEAP3, STK17A, SUCLG1, SUMO3, SUN1, SURF4, SYS1, TACC2, TANK, TBC1D8, TCAIM, TCFL5, TFAP2C, TFPI2, TFRC, TGFB2, TGFBR1, TGFBR2, TGM2, THG1L, TIMM17B, TLE2, TM4SF1,
TMCC3, TMEM158, TMEM200A, TMEM50B, TMEM51, TMEM64, TNC, TNFRSF10D, TNRC6A, TNRC6C, TOB1, TOP1MT, TOX2, TPI1, TPM1, TRIB1, TRIM9, TRMT6, TSC22D1, TSHZ3, TTC7B, UBASH3B, UBE2G2, UGP2, UHMK1,
USP15, USP31, USP38, VAT1L, VEPH1, VIM, VMP1, WDR45, WNT5B, XDH, XPR1, YES1, YWHAH, ZFAND6, ZHX3, ZNF239, ZNF286A, ZNF365, ZNF702P, ZNF800, ZYX
